Organism: Homo sapiens
Source: MSigDB 2026.2.Hs, GO biological process

Members (1842):
AAR2 ABCA1 ABCA3 ABCA5 ABCA7 ABCE1 ABCG1 ABHD17A ABHD8 ABITRAM ABL1 ABT1 ACACA ACACB ACAD9 ACOT13 ACSL3 ACTB ACTN2 ADAM10 ADAR ADCY7 ADCY8 ADD1 ADD2
ADD3 ADRB2 ADRM1 AFDN AFG2B AGO1 AGO2 AGO3 AGO4 AGT AGTR1 AHCTF1 AIDA AIF1 AIFM1 AIM2 AIMP2 AJUBA AKAP9 ALAD ALDH1A2 ALDH1A3 ALDH9A1 ALDOA ALDOB
ALOX15 ALOX5AP ALS2 AMBRA1 ANG ANGPT1 ANGPTL3 ANGPTL4 ANKRA2 ANKRD27 ANKRD53 ANKS4B ANLN ANO6 AP2B1 AP2M1 AP2S1 APBA1 APC APC2 APCS APEH APIP APOA1 APOA2
APOA4 APOA5 APOB APOC1 APOC2 APOC3 APOE APOH APOM APP APPL2 AQP10 AQP11 AQP2 AQP4 AQP5 ARC ARF6 ARFGEF1 ARHGAP18 ARHGAP28 ARHGAP40 ARHGAP6 ARHGEF2 ARHGEF7
ARL2 ARL6 ARPC2 ARPC4 ARPC5 ARPC5L ASB2 ASF1A ASPH ATAD2 ATAD2B ATF1 ATG12 ATG14 ATG5 ATL1 ATL2 ATL3 ATM ATP23 ATP2A2 ATP5F1D ATP6V0A1 ATP6V0A2 ATP6V0A4
ATP6V1B1 ATPAF1 ATPAF2 ATR ATXN7 AURKB AVIL AXIN1 B2M BAD BAG4 BAIAP2 BAIAP2L1 BAIAP2L2 BAK1 BASP1 BAX BAZ1A BAZ2A BBC3 BBS10 BBS12 BCL10 BCL11A BCL2L11
BCS1L BDP1 BECN1 BEND3 BEST1 BHLHE40-AS1 BID BIK BIN1 BIN2 BLM BLOC1S2 BMERB1 BMF BNIP3 BOK BOP1 BRAT1 BRCA2 BRCC3 BRF1 BRF2 BRIX1 BRK1 BRSK1
BTK BUD13 C15orf62 C9 CABIN1 CADPS2 CALCOCO2 CALHM1 CALHM3 CALM1 CALR CALY CAMSAP1 CAMSAP2 CAMSAP3 CAND1 CAND2 CAPG CAPN3 CAPZA1 CAPZA2 CAPZA3 CAPZB CARD10 CARD11
CARD8 CARD9 CARMIL1 CARMIL2 CASP1 CASP4 CASP5 CASP8 CASQ1 CASQ2 CASR CATIP CAV3 CBR4 CBY1 CCDC39 CCDC40 CCDC57 CCDC63 CCDC66 CCDC92 CCL11 CCL21 CCL24 CCL26
CCNB1 CCR7 CCSAP CCT2 CD247 CD2AP CD2BP2 CD36 CD3E CD3G CD40 CD74 CDADC1 CDC123 CDC42 CDC42EP1 CDC42EP2 CDC42EP3 CDC42EP4 CDC42EP5 CDC45 CDH17 CDH5 CDK1 CDK5R1
CDK5RAP2 CDT1 CELF1 CELF2 CELF3 CELF4 CELF5 CELF6 CENATAC CENPA CENPC CENPE CENPF CENPH CENPI CENPK CENPN CENPO CENPP CENPT CENPW CENPX CEP192 CEP57 CEP89
CETP CFAP100 CFAP73 CFL1 CFL2 CFLAR CHAF1A CHAF1B CHCHD4 CHCHD7 CHD1 CHD2 CHMP1A CHMP1B CHMP2A CHMP2B CHMP3 CHMP4A CHMP4B CHMP4BP1 CHMP4C CHMP5 CHMP6 CHMP7 CHRAC1
CIB1 CIDEB CKAP2 CKAP5 CLASP1 CLASP2 CLDN1 CLDN14 CLEC16A CLEC7A CLINT1 CLIP1 CLIP3 CLN3 CLNS1A CLP1 CLTA CLTB CLTC CLTRN CLU CLXN CLYBL CMC1 CNP
COA1 COA3 COA4 COA5 COA6 COA7 COA8 COBL COIL COL16A1 COMP COPS7A COPS7B COPS8 CORO7 COTL1 COX10 COX11 COX14 COX15 COX16 COX17 COX18 COX19 COX20
COX7A1 COX7A2L CPAP CPSF6 CPSF7 CPTP CRACD CRBN CREB1 CREBBP CRNKL1 CRTC1 CRTC2 CRTC3 CRYAB CRYZ CSF2 CSF3 CSNK1A1 CSNK1D CSNK2B CTH CTNNBIP1 CTTN CUL3
CUTC CX3CL1 CXCL12 CXCL13 CYBA CYFIP1 CYFIP2 CYRIA CYRIB DAAM2 DAB2 DAB2IP DACT1 DARS1 DAW1 DBNL DCTN1 DDX1 DDX20 DDX23 DDX28 DDX39B DDX3X DDX42 DDX46
DEFA5 DELE1 DENR DET1 DGAT1 DHX29 DHX30 DHX33 DHX9 DIAPH1 DIAPH2 DIAPH3 DICER1 DKK1 DLG4 DLGAP5 DMAC1 DMAC2 DMC1 DMD DMTN DMXL1 DMXL2 DNAAF1 DNAAF10
DNAAF11 DNAAF19 DNAAF2 DNAAF3 DNAAF4 DNAAF5 DNAAF6 DNAAF8 DNAH1 DNAH17 DNAH2 DNAH3 DNAH5 DNAH7 DNAH8 DNAI1 DNAI2 DNAI3 DNAI4 DNAJB12 DNAJB14 DNAJC17 DNAJC6 DNAJC9 DNAL1
DNHD1 DNLZ DNM1 DNM1L DNM2 DR1 DRAP1 DRC1 DRC2 DRC4 DRG1 DSTN DUT DYRK1A DYRK3 ECPAS ECSIT ECT2 EFR3A EFTUD2 EHD1 EHD3 EHD4 EID2 EIF2AK2
EIF2D EIF2S2 EIF2S3 EIF2S3B EIF3A EIF3B EIF3C EIF3CL EIF3D EIF3E EIF3F EIF3G EIF3H EIF3I EIF3J EIF3K EIF3L EIF3M EIF4G1 EIF5 EIF6 ELAVL1 ELOB EML2 ENSG00000283175
EP300 EPRS1 EPS15 EPS8 ERAL1 ESAM ESR1 ETF1 EVL F2RL1 FADD FAF2 FAM107A FAM120A FANCA FANCC FARP2 FARSA FARSB FAS FASTKD2 FASTKD3 FAU FBLIM1 FBXL2
FCHO1 FCHO2 FCHSD1 FCHSD2 FER FERMT1 FERMT2 FERMT3 FES FGA FGB FGF13 FGG FHDC1 FIGNL1 FIRRM FKRP FLII FMC1 FMOD FN1 FNIP1 FNIP2 FOXRED1 FREY1
FSCN1 FURIN FUS FXN FXR1 FYCO1 G3BP2 GABARAP GABARAPL1 GABARAPL2 GABARAPL3 GAK GAPDH GAS2L1 GAS2L2 GAS7 GBA2 GBP1 GBP2 GBP5 GCFC2 GEMIN2 GEMIN4 GEMIN5 GEMIN6
GEMIN7 GEMIN8 GFAP GFM2 GIT1 GJD2-DT GLRA3 GLS GMNN GNAS GNL3L GNMT GOLGA2 GPIHBP1 GPX4 GRIA3 GRIN1 GRIN2B GRWD1 GSDMD GSK3B GSN GSPT1 GSPT2 GTF2A1
GTF2A2 GTF2B GTF2E1 GTF2E2 GTF2H5 GTPBP10 GTPBP6 GTPBP8 H1-0 H1-1 H1-10 H1-2 H1-3 H1-4 H1-5 H1-6 H1-8 H1-9P H2AB1 H2AB2 H2AB3 H2AC25 H2AX H2BC1 H2BC10
H2BC11 H2BC13 H2BC14 H2BC15 H2BC21 H2BC3 H2BC4 H2BC6 H2BC7 H2BC8 H2BC9 H3-3A H3-3B H3-4 H3-5 H3-7 H3C1 H3C10 H3C11 H3C12 H3C13 H3C14 H3C15 H3C2 H3C3
H3C4 H3C6 H3C7 H3C8 H3Y1 H3Y2 H4C1 H4C11 H4C12 H4C13 H4C14 H4C15 H4C16 H4C2 H4C3 H4C4 H4C5 H4C6 H4C7 H4C8 H4C9 HACD1 HAUS1 HAUS2 HAUS3
HAUS4 HAUS5 HAUS6 HAUS7 HAUS8 HAX1 HCCS HCFC1 HCK HCLS1 HCN1 HDAC6 HDGFL3 HEMK1 HES1 HES5 HFE HGSNAT HIGD1A HIGD1B HIGD1C HIGD2A HIGD2B HIP1 HIP1R
HIRA HJURP HLA-A HLA-DMA HLA-DMB HLA-DOA HLA-DOB HLA-DPA1 HLA-DPB1 HLA-DQA1 HLA-DQA2 HLA-DQB1 HLA-DQB2 HLA-DRA HLA-DRB1 HLA-DRB3 HLA-DRB4 HLA-DRB5 HLA-G HMBOX1 HMGA1 HMGB1 HMGB2 HOMER1 HOPX
HP1BP3 HPRT1 HRK HSCB HSD17B10 HSD17B8 HSF1 HSP90AA1 HSP90AA2P HSP90AB1 HSP90AB3P HSP90AB4P HSPA1A HSPA1B HSPA4 HSPA5 HSPA8 HSPD1 HTATSF1 IAPP ICAM5 ICE1 IFI16 IFIH1 IFT54
IGF1R IKBKE IKBKG IKZF4 IL1RAP IL2RB IL5 INF2 INPP5J INSM1 INSR IRAK1 IRAK2 IRAK3 IRAK4 IRGM ISG15 ISL1 IST1 ISY1 ITGB1BP1 ITGB3BP ITLN1 ITPR1 ITPR3
JAK2 JAM3 JCHAIN JMJD4 JMJD6 KANK1 KANK2 KANK3 KANK4 KAT6A KAT6B KATNB1 KCNA1 KCNA10 KCNA2 KCNA3 KCNA4 KCNA5 KCNA6 KCNA7 KCNB1 KCNB2 KCNC1 KCNC2 KCNC3
KCNC4 KCND1 KCND2 KCND3 KCNF1 KCNG1 KCNG2 KCNG3 KCNG4 KCNJ12 KCNJ2 KCNK13 KCNK6 KCNN4 KCNRG KCNS1 KCNS2 KCNS3 KCNT1 KCNV1 KCNV2 KCTD1 KCTD10 KCTD11 KCTD12
KCTD13 KCTD14 KCTD15 KCTD16 KCTD17 KCTD18 KCTD19 KCTD2 KCTD21 KCTD3 KCTD4 KCTD5 KCTD6 KCTD7 KCTD8 KCTD9 KHDC4 KIF14 KIF18A KIF18B KIF19 KIF21A KIF24 KIF25 KIF2A
KIF2B KIF2C KIF5B KIF9 KIFAP3 KLC1 KLHL12 KMT2A KNTC1 KPNA3 KRIT1 KRT1 KRT10 KRT5 LAMC1 LAMP2 LATS1 LATS2 LCAT LCMT1 LETM1 LGALS3 LIMA1 LIN54 LIN7A
LIPC LIPG LLGL1 LMOD1 LMOD2 LMOD3 LONP1 LPCAT3 LPL LPXN LRRC23 LRRC8A LRRC8C LRRC8D LRRK2 LSM2 LSM3 LSM4 LSM5 LSM6 LSM7 LSM8 LUC7L LUC7L2 LUC7L3
LYRM2 LYRM7 MACROH2A1 MACROH2A2 MAGI1 MALSU1 MAP1A MAP1B MAP1LC3A MAP1LC3B MAP1LC3B2 MAP1LC3C MAP1S MAP2 MAP4 MAP7D3 MAPK15 MAPK8 MAPK8IP2 MAPRE1 MAPRE3 MAPT MARCHF5 MARK4 MAT1A
MAT2A MATN1 MAVS MCAT MCM3AP MCOLN1 MCTS1 MCU MDM2 MDM4 MDN1 ME1 MECP2 MED1 MED10 MED11 MED14 MED15 MED16 MED17 MED18 MED19 MED20 MED21 MED22
MED23 MED24 MED25 MED26 MED27 MED28 MED29 MED30 MED31 MED4 MED6 MED7 MED8 MED9 MEFV METTL15 METTL17 MFSD2A MFSD8 MIA3 MICAL1 MICAL2 MICAL3 MICALL2 MICU1
MID1IP1 MIF MIR144 MIR17 MIR214 MIS12 MIS18A MIS18BP1 MITF MIURF MKKS MLKL MMP1 MMP3 MOSPD2 MPO MPP2 MPP7 MRM2 MRM3 MRPL58 MRRF MRTO4 MS4A1 MSRB1
MSRB2 MT-CO3 MT-ND1 MT-ND2 MT-ND4 MT-ND5 MT-ND6 MTERF4 MTG1 MTG2 MTIF2 MTLN MTPN MTRF1 MTRF1L MTRFR MTTP MTX1 MTX2 MTX3 MYADM MYC MYD88 MYH11 MZB1
MZT1 MZT2A MZT2B NAA60 NACC2 NAF1 NAP1L1 NAP1L2 NAP1L3 NAP1L4 NAP1L5 NAP1L6P NAPA NAPB NAPG NASP NAV3 NCBP1 NCK1 NCK2 NCKAP1 NCKAP1L NCKAP5 NCKAP5L NCLN
NDC1 NDE1 NDEL1 NDUFA13 NDUFA6 NDUFAB1 NDUFAF1 NDUFAF2 NDUFAF3 NDUFAF4 NDUFAF5 NDUFAF6 NDUFAF7 NDUFAF8 NDUFC2 NDUFS1 NDUFS2 NDUFS3 NDUFS4 NDUFS5 NDUFS7 NDUFS8 NEDD1 NEFL NEK7
NEMF NES NFE2 NFE4 NFKBIZ NHERF1 NHERF2 NIFK NIN NINJ1 NLRC3 NLRC4 NLRP1 NLRP3 NLRP6 NME1 NME3 NME4 NME7 NOA1 NOL3 NOP2 NOP53 NOPCHAP1 NPM1
NR1H4 NR4A1 NRG1 NRXN1 NSF NSG1 NSG2 NSUN2 NSUN4 NUBPL NUDT21 NUFIP1 NUMA1 NUP107 NUP133 NUP153 NUP205 NUP35 NUP54 NUP93 NUP98 NVL OAS1 OCIAD2 OCLN
ODAD1 ODAD2 ODAD3 ODAD4 OGFOD1 OGT OIP5 OMA1 OPA1 OPRD1 OR6A2 ORC4 OSBPL2 OTOL1 OTUD6B OTX2 OXA1L P2RX3 P2RX7 P2RY12 PADI4 PAK1 PAK3 PALB2 PALS2
PARD3 PARD6B PARK7 PCNT PCSK5 PCSK6 PDCD6 PDCD6IP PDCD7 PDCL PDE4DIP PDIA3 PDXP PDZD11 PEF1 PEG10 PET100 PET117 PEX10 PEX12 PEX14 PEX2 PEX5 PFDN5 PFDN6
PFN1 PFN2 PFN3 PHF23 PHF5A PIAS1 PICALM PIEZO1 PIF1 PIH1D1 PIH1D2 PIK3C2A PIK3C3 PIK3CA PIK3R4 PILRB PINK1 PIP4P1 PKD1 PKD2 PKD2L1 PLA2G10 PLA2G2A PLA2G3 PLA2G5
PLA2G7 PLCG2 PLEC PLEK PLEKHA7 PLEKHG2 PLEKHH2 PLTP PML PNKD PNLIP PNLIPRP1 PNLIPRP2 PNLIPRP3 PNPT1 POGZ POLE3 POLQ POLR1E POMP PPARGC1A PPID PPIH PPP1CA PPP1R10
PPP1R9B PPP2CA PPP2CB PPP2R1A PPP6C PREB PREX1 PRF1 PRKACA PRKACB PRKACG PRKCD PRKCE PRKCZ PRKD1 PRKDC PRKN PRKRA PRLR PRMT5 PRMT7 PRND PRNP PRP4K PRPF18
PRPF19 PRPF3 PRPF31 PRPF39 PRPF4 PRPF6 PRPF8 PRPS1 PRPS2 PRR3 PRRT2 PRUNE1 PSIP1 PSMB5 PSMC6 PSMD10 PSMD11 PSMD5 PSMD9 PSMG1 PSMG2 PSMG3 PSMG4 PSRC1 PTGER4
PTGES3 PTGES3L PTK2 PTK2B PTPN11 PTPN22 PUF60 PWP2 PXDN PXN PYCARD PYDC2 PYDC5 PYM1 RAB5IF RAC1 RACK1 RAD51 RAD51C RAD52 RAF1 RALB RANBP9 RAP1B RAP1GDS1
RASA1 RASIP1 RBFA RBM42 RBM5 RBMX RBMX2 RBPMS RCC1L RDX REPS2 RHBDF1 RHOC RIMS1 RIMS2 RIMS3 RIOK3 RIPK1 RIPK2 RIPK3 RN7SL1 RN7SL2 RN7SL3 RNF112 RNF135
RNF4 RPF2 RPH3A RPL10L RPL11 RPL13A RPL23 RPL5 RPS14 RPS19 RPS28 RPS3 RPSA RPSA2 RRM1 RRM2 RRN3 RRP7A RRP7BP RRS1 RS1 RSF1 RSPH4A RSPH9 RSRP1
RTN4 RUBCN RUBCNL RUVBL1 RUVBL2 RYR1 RYR3 SAMD1 SAMHD1 SAR1A SAR1B SART1 SART3 SCAF11 SCAF4 SCAF8 SCARA5 SCARB1 SCIN SCNM1 SCO1 SCO2 SDHAF1 SDHAF2 SDHAF3
SDHAF4 SEC16A SEH1L SELP SEM1 SEMA5A SENP6 SEPTIN12 SEPTIN8 SET SETD2 SETSIP SETX SF1 SF3A1 SF3A2 SF3A3 SF3B1 SF3B2 SF3B3 SF3B4 SF3B5 SF3B6 SFR1 SFSWAP
SGTB SH3BP1 SH3GL1 SH3GLB1 SH3PXD2B SHANK1 SHFL SHISA5 SHKBP1 SHMT1 SHMT2 SHPRH SHQ1 SIGMAR1 SKA1 SKAP1 SLAIN1 SLAIN2 SLC1A2 SLC1A5 SLC22A1 SLC22A6 SLC25A33 SLC25A46 SLC2A1
SLC31A1 SLC7A9 SLC9A1 SLF1 SLF2 SLIT2 SLN SLU7 SMAD7 SMARCA4 SMARCA5 SMARCB1 SMARCE1 SMCR8 SMIM20 SMN1 SMN2 SNAP23 SNAP25 SNAP25-AS1 SNAP29 SNAP47 SNAP91 SNCA SNIP1
SNRNP200 SNRNP25 SNRNP27 SNRNP35 SNRNP40 SNRNP48 SNRNP70 SNRPA SNRPA1 SNRPB SNRPB2 SNRPC SNRPD1 SNRPD2 SNRPD3 SNRPE SNRPF SNRPG SNU13 SNUPN SNX14 SNX9 SOAT1 SOAT2 SOD2
SORL1 SOST SOX9 SPAG1 SPAST SPEF1 SPIDR SPMAP2 SPP2 SPTY2D1 SRC SRP14 SRP19 SRP54 SRP68 SRP72 SRP9 SRPK1 SRPK2 SRPK3 SRPRA SRPRB SRSF1 SRSF10 SRSF12
SRSF5 SRSF6 SRSF9 SSBP1 SSBP3 SSH1 SSH2 SSH3 SSNA1 SSRP1 STEAP4 STING1 STK3 STK4 STMN1 STMN2 STMN3 STMN4 STMND1 STMP1 STOML2 STRAP STUB1 STX17 STX1A
STX1B STX4 STXBP1 STXBP2 STXBP6 SUB1 SUGT1 SUMO1 SUPT16H SUPT6H SURF1 SV2A SVIL SVIP SWAP70 SWI5 SWSAP1 SYCP1 SYK SYNCRIP SYNGR3 SYNJ1 SYNJ2 SYP SYT1
TAF1 TAF10 TAF11 TAF11L10 TAF11L11 TAF11L12 TAF11L13 TAF11L14 TAF11L2 TAF11L3 TAF11L4 TAF11L6 TAF11L7 TAF11L8 TAF11L9 TAF12 TAF12-DT TAF13 TAF1B TAF1C TAF1L TAF2 TAF3 TAF4 TAF5
TAF6 TAF6L TAF7 TAF7L TAF8 TAF9 TAL1 TAOK1 TAPBP TAPBPL TARBP2 TBC1D25 TBCA TBCB TBCC TBCD TBCE TBCEL TBP TCAP TCF4 TCIRG1 TCP1 TDO2 TEAD1
TEAD2 TECPR1 TENM1 TERF1 TESPA1 TFAP4 TFB1M TFG TFIP11 TFRC TGFB1 TGFBR3 TGFBRAP1 TGM2 TGS1 THG1L THRA TIAM1 TIFA TIMM21 TIMMDC1 TIRAP TK1 TLK1 TLN1
TLR4 TLR6 TLR9 TM9SF4 TMC8 TMED10 TMED2 TMEM120A TMEM120B TMEM126A TMEM126B TMEM170A TMEM186 TMEM223 TMEM242 TMEM35A TMEM39A TMEM70 TMEM9 TMOD1 TMOD2 TMOD3 TMOD4 TMSB4X TNF
TNFAIP1 TNFSF18 TNP1 TOGARAM1 TOM1 TP53 TP53BP1 TP63 TP73 TPPP TPPP2 TPPP3 TPR TPX2 TRABD2A TRABD2B TRAF1 TRAF2 TRAPPC1 TRAPPC11 TRAPPC12 TRAPPC2 TRAPPC2B TRAPPC2L TRAPPC3
TRAPPC4 TRAPPC5 TRAPPC6A TRAPPC8 TREM2 TRIM11 TRIM21 TRIM31 TRIM32 TRIM54 TRIM6 TRIM65 TRIM72 TRIOBP TRPA1 TRPM1 TRPM2 TRPM3 TRPM4 TRPM6 TRPM7 TRPV1 TRPV4 TRPV5 TSG101
TSN TSNAX TSPAN33 TSPAN4 TSPY1 TSPY10 TSPY2 TSPY3 TSPY4 TSPY8 TSPY9 TSPYL1 TSPYL2 TSPYL4 TSPYL5 TSPYL6 TSSC4 TTBK1 TTBK2 TTC12 TTC17 TTC19 TTC9-DT TTN TUBA1A
TUBB1 TUBB4A TUBG1 TUBG2 TUBGCP2 TUBGCP3 TUBGCP4 TUBGCP5 TUBGCP6 TUFM TWF1 TWF2 TWNK TXNL4A TXNL4B U2AF2 UBB UBE2C UBE2K UBE2S UBLCP1 UBN1 UBN2 UBQLN1 UBQLN4
UBTF UBTFL1 UBTFL6 UGDH ULK1 UNC13A UNC13B UNC13C UPB1 UPF1 UQCC1 UQCC2 UQCC3 UQCC4 UQCC5 UQCC6 UQCRFS1 USH1C USP16 USP25 USP39 USP4 USP50 UVRAG VAMP1
VAMP2 VAMP3 VAMP4 VAMP8 VASP VBP1 VCP VEGFA VIL1 VILL VMA12 VMA21 VMA22 VMP1 VPS11 VPS16 VPS18 VPS33A VPS35 VPS39 VPS41 VPS4A VPS4B VPS8 VSTM5
VTA1 VTN WAS WASF1 WASF3 WASHC2C WASHC3 WASHC5 WASL WDCP WDR1 WDR19 WDR77 WEE2-AS1 WIPF1 WNK1 WNT3A XAB2 XRCC5 YAP1 YJU2 YME1L1 YTHDC1 ZBTB1 ZC3H12A
ZDHHC1 ZDHHC12 ZDHHC5 ZDHHC8 ZFAND1 ZMAT5 ZMYND10 ZNF207 ZNF746 ZNF777 ZNF827 ZNFX1 ZNHIT3 ZNHIT6 ZRSR2 ZSWIM7 ZW10

Gene set: GOBP_PROTEIN_CONTAINING_COMPLEX_ORGANIZATION
protein-containing complex organization
Exact source: GO:0043933
